Organism: Homo sapiens
Source: miEAA, GO Annotations indirect mature

microRNAs (674):
hsa-miR-150-5p, hsa-miR-6512-3p, hsa-miR-3689a-3p, hsa-miR-543, hsa-miR-4499, hsa-miR-518a-5p, hsa-miR-4436b-3p, hsa-miR-6506-5p, hsa-miR-323a-5p, hsa-miR-7977, hsa-miR-4638-5p, hsa-miR-205-5p, hsa-miR-6873-5p, hsa-miR-3619-5p, hsa-miR-30b-3p, hsa-miR-6853-5p, hsa-miR-548o-3p, hsa-miR-4433a-5p, hsa-miR-20b-5p, hsa-miR-587, hsa-miR-4456, hsa-miR-370-5p, hsa-miR-4436b-5p, hsa-miR-548ah-3p, hsa-miR-887-5p,
hsa-miR-127-5p, hsa-miR-6510-5p, hsa-miR-28-5p, hsa-miR-7156-3p, hsa-miR-588, hsa-miR-4659a-3p, hsa-miR-21-3p, hsa-miR-7847-3p, hsa-miR-891a-3p, hsa-miR-6882-5p, hsa-miR-6751-3p, hsa-miR-520a-3p, hsa-miR-4433a-3p, hsa-miR-15a-5p, hsa-miR-5588-3p, hsa-miR-3065-3p, hsa-miR-3190-5p, hsa-miR-6887-3p, hsa-miR-7113-5p, hsa-miR-548ar-3p, hsa-miR-4735-3p, hsa-miR-16-1-3p, hsa-miR-3913-5p, hsa-miR-4475, hsa-miR-3918,
hsa-miR-455-3p, hsa-miR-301a-3p, hsa-miR-3974, hsa-miR-488-5p, hsa-miR-3689b-3p, hsa-miR-21-5p, hsa-miR-4671-3p, hsa-miR-6501-5p, hsa-miR-6800-3p, hsa-miR-6756-5p, hsa-miR-6791-5p, hsa-miR-1273h-5p, hsa-miR-4697-3p, hsa-miR-3681-3p, hsa-miR-423-5p, hsa-miR-181a-5p, hsa-miR-5690, hsa-miR-4649-3p, hsa-miR-5089-5p, hsa-miR-6769a-3p, hsa-miR-583, hsa-miR-139-5p, hsa-miR-4761-5p, hsa-miR-6740-3p, hsa-miR-4512,
hsa-miR-4287, hsa-miR-302c-5p, hsa-miR-6781-5p, hsa-miR-541-3p, hsa-miR-6802-3p, hsa-miR-548aj-3p, hsa-miR-6730-5p, hsa-miR-7854-3p, hsa-miR-302d-3p, hsa-miR-29a-5p, hsa-miR-3925-3p, hsa-miR-3662, hsa-miR-654-5p, hsa-miR-516b-3p, hsa-miR-329-3p, hsa-miR-6855-3p, hsa-miR-202-3p, hsa-miR-4690-3p, hsa-miR-4698, hsa-miR-4694-3p, hsa-miR-5682, hsa-miR-761, hsa-miR-6890-3p, hsa-miR-4649-5p, hsa-miR-146a-5p,
hsa-miR-6500-3p, hsa-miR-3927-3p, hsa-miR-876-3p, hsa-miR-7114-3p, hsa-miR-155-5p, hsa-miR-3622a-3p, hsa-miR-30a-5p, hsa-let-7g-5p, hsa-miR-509-3-5p, hsa-miR-514b-5p, hsa-miR-548aw, hsa-miR-4265, hsa-miR-6784-3p, hsa-miR-122-5p, hsa-miR-7850-5p, hsa-miR-4506, hsa-miR-548e-3p, hsa-miR-4753-3p, hsa-miR-484, hsa-miR-877-5p, hsa-miR-597-5p, hsa-miR-548x-3p, hsa-miR-4272, hsa-miR-106a-5p, hsa-miR-628-3p,
hsa-miR-133a-3p, hsa-miR-4478, hsa-miR-6507-5p, hsa-miR-7978, hsa-miR-6880-5p, hsa-miR-1228-5p, hsa-miR-644a, hsa-miR-8064, hsa-miR-520h, hsa-miR-424-5p, hsa-miR-4756-3p, hsa-miR-6837-5p, hsa-miR-4762-3p, hsa-miR-34a-3p, hsa-miR-18b-5p, hsa-miR-5589-5p, hsa-miR-591, hsa-miR-4430, hsa-miR-6511b-3p, hsa-miR-6833-3p, hsa-miR-224-5p, hsa-miR-132-3p, hsa-miR-7156-5p, hsa-miR-4734, hsa-miR-3928-5p,
hsa-miR-6895-5p, hsa-miR-545-3p, hsa-miR-3180-5p, hsa-miR-520a-5p, hsa-miR-214-3p, hsa-miR-493-3p, hsa-miR-215-5p, hsa-miR-3929, hsa-miR-1268a, hsa-miR-3689c, hsa-miR-4292, hsa-miR-454-3p, hsa-miR-1262, hsa-miR-4468, hsa-miR-1199-5p, hsa-miR-4485-5p, hsa-let-7f-5p, hsa-miR-4632-5p, hsa-miR-548s, hsa-miR-6511b-5p, hsa-miR-7152-5p, hsa-miR-940, hsa-miR-4282, hsa-miR-301b-3p, hsa-miR-3658,
hsa-miR-7853-5p, hsa-miR-4482-3p, hsa-miR-1207-5p, hsa-miR-30e-5p, hsa-miR-146b-5p, hsa-miR-4695-3p, hsa-miR-615-3p, hsa-miR-2355-5p, hsa-miR-6801-3p, hsa-miR-30d-3p, hsa-miR-34b-3p, hsa-miR-3908, hsa-miR-3652, hsa-miR-3139, hsa-miR-98-5p, hsa-miR-889-3p, hsa-miR-6760-3p, hsa-miR-6514-5p, hsa-miR-708-5p, hsa-miR-4739, hsa-miR-744-3p, hsa-miR-186-3p, hsa-miR-224-3p, hsa-miR-181c-5p, hsa-miR-548p,
hsa-miR-3926, hsa-miR-1914-3p, hsa-miR-4427, hsa-miR-4423-5p, hsa-miR-1323, hsa-miR-374a-5p, hsa-miR-6741-3p, hsa-miR-505-5p, hsa-miR-6893-5p, hsa-miR-331-5p, hsa-miR-5693, hsa-miR-548am-3p, hsa-miR-128-3p, hsa-miR-4293, hsa-miR-512-3p, hsa-miR-3168, hsa-miR-2909, hsa-miR-3140-5p, hsa-miR-33a-5p, hsa-miR-6828-5p, hsa-miR-30b-5p, hsa-miR-3184-5p, hsa-miR-4309, hsa-miR-888-3p, hsa-miR-6792-5p,
hsa-miR-3614-5p, hsa-miR-106b-5p, hsa-miR-371b-5p, hsa-miR-6817-3p, hsa-miR-383-5p, hsa-miR-6753-3p, hsa-miR-1913, hsa-miR-595, hsa-miR-1233-3p, hsa-miR-505-3p, hsa-miR-362-3p, hsa-miR-4274, hsa-miR-4253, hsa-miR-6736-5p, hsa-miR-30a-3p, hsa-miR-4726-3p, hsa-miR-3622b-5p, hsa-miR-6814-5p, hsa-miR-6845-3p, hsa-miR-302e, hsa-miR-4454, hsa-miR-5586-3p, hsa-miR-5194, hsa-miR-4659a-5p, hsa-miR-4494,
hsa-miR-3646, hsa-miR-6790-3p, hsa-miR-6874-3p, hsa-miR-339-5p, hsa-miR-4659b-5p, hsa-miR-4298, hsa-miR-8085, hsa-miR-1207-3p, hsa-miR-7159-5p, hsa-miR-212-5p, hsa-miR-212-3p, hsa-miR-6732-3p, hsa-miR-4701-5p, hsa-miR-3924, hsa-miR-3135b, hsa-miR-500a-3p, hsa-miR-144-3p, hsa-miR-20a-5p, hsa-miR-5195-3p, hsa-miR-6810-3p, hsa-miR-1294, hsa-miR-4707-3p, hsa-miR-6785-5p, hsa-miR-2467-3p, hsa-miR-515-5p,
hsa-miR-30c-5p, hsa-miR-5010-3p, hsa-miR-767-3p, hsa-miR-7159-3p, hsa-miR-6733-5p, hsa-miR-3620-3p, hsa-miR-711, hsa-miR-7107-5p, hsa-miR-548az-3p, hsa-miR-3661, hsa-miR-888-5p, hsa-miR-504-3p, hsa-miR-34a-5p, hsa-miR-6847-3p, hsa-miR-4310, hsa-miR-4495, hsa-miR-4685-5p, hsa-let-7d-5p, hsa-miR-18a-5p, hsa-miR-26b-5p, hsa-miR-6834-5p, hsa-miR-619-5p, hsa-miR-766-3p, hsa-miR-6132, hsa-miR-4768-3p,
hsa-miR-7160-3p, hsa-miR-2117, hsa-miR-4303, hsa-miR-6799-5p, hsa-miR-6739-5p, hsa-miR-6862-5p, hsa-miR-6822-3p, hsa-miR-1248, hsa-miR-6837-3p, hsa-miR-105-5p, hsa-miR-8082, hsa-miR-3621, hsa-miR-29a-3p, hsa-miR-6811-5p, hsa-miR-6798-5p, hsa-miR-367-3p, hsa-miR-19b-3p, hsa-miR-4262, hsa-miR-27b-3p, hsa-miR-3689d, hsa-miR-8055, hsa-miR-7150, hsa-miR-6873-3p, hsa-miR-509-5p, hsa-miR-5590-5p,
hsa-miR-519d-3p, hsa-miR-1225-3p, hsa-miR-6516-5p, hsa-miR-126-5p, hsa-miR-6511a-3p, hsa-miR-1304-3p, hsa-miR-3616-3p, hsa-miR-223-3p, hsa-miR-3618, hsa-miR-3121-3p, hsa-miR-6840-3p, hsa-miR-183-5p, hsa-miR-5680, hsa-miR-4731-5p, hsa-miR-374b-5p, hsa-miR-526b-5p, hsa-miR-143-3p, hsa-miR-203a-3p, hsa-miR-31-3p, hsa-miR-9-5p, hsa-miR-493-5p, hsa-miR-302c-3p, hsa-miR-585-5p, hsa-miR-4469, hsa-miR-7107-3p,
hsa-miR-421, hsa-miR-5100, hsa-miR-373-3p, hsa-miR-7110-3p, hsa-miR-4273, hsa-miR-520c-3p, hsa-miR-181b-5p, hsa-miR-7113-3p, hsa-miR-3691-3p, hsa-let-7c-5p, hsa-miR-6849-3p, hsa-miR-593-3p, hsa-miR-6836-5p, hsa-miR-4704-5p, hsa-miR-548ae-3p, hsa-miR-1229-3p, hsa-miR-4768-5p, hsa-miR-885-5p, hsa-miR-27a-3p, hsa-miR-526b-3p, hsa-miR-6738-5p, hsa-miR-3198, hsa-miR-181a-3p, hsa-miR-527, hsa-miR-6788-5p,
hsa-miR-2392, hsa-miR-6895-3p, hsa-miR-4473, hsa-miR-3192-3p, hsa-miR-4650-3p, hsa-miR-3606-5p, hsa-miR-4421, hsa-let-7a-5p, hsa-miR-4736, hsa-miR-1321, hsa-miR-6513-3p, hsa-miR-485-5p, hsa-miR-3613-3p, hsa-miR-4721, hsa-miR-30d-5p, hsa-miR-3678-3p, hsa-miR-1226-5p, hsa-miR-4484, hsa-miR-7162-3p, hsa-miR-6851-5p, hsa-miR-4722-5p, hsa-miR-4684-5p, hsa-miR-377-5p, hsa-miR-6722-3p, hsa-miR-302b-3p,
hsa-miR-513b-3p, hsa-miR-516a-3p, hsa-miR-548aq-3p, hsa-miR-6780a-5p, hsa-miR-93-5p, hsa-miR-3920, hsa-miR-25-3p, hsa-miR-130b-3p, hsa-miR-6764-5p, hsa-miR-144-5p, hsa-miR-4708-5p, hsa-miR-4766-5p, hsa-miR-6165, hsa-miR-4693-3p, hsa-miR-5699-3p, hsa-miR-8063, hsa-miR-3161, hsa-miR-29b-3p, hsa-miR-767-5p, hsa-miR-92a-3p, hsa-miR-6782-5p, hsa-let-7e-5p, hsa-miR-1307-3p, hsa-miR-1289, hsa-miR-6716-5p,
hsa-miR-6731-5p, hsa-miR-6883-5p, hsa-miR-92b-3p, hsa-miR-192-5p, hsa-miR-519e-5p, hsa-miR-3666, hsa-miR-1915-3p, hsa-miR-4322, hsa-miR-30c-1-3p, hsa-miR-15b-5p, hsa-miR-6877-5p, hsa-miR-4710, hsa-miR-6509-5p, hsa-miR-4513, hsa-miR-6776-5p, hsa-miR-378a-5p, hsa-miR-4770, hsa-miR-520e-3p, hsa-miR-4795-3p, hsa-miR-4418, hsa-miR-5587-5p, hsa-miR-29c-3p, hsa-miR-142-3p, hsa-miR-6867-3p, hsa-miR-34c-3p,
hsa-miR-203a-5p, hsa-miR-4330, hsa-miR-4296, hsa-miR-939-3p, hsa-miR-7160-5p, hsa-miR-3649, hsa-miR-4435, hsa-miR-3617-3p, hsa-miR-6809-3p, hsa-miR-4728-5p, hsa-miR-1827, hsa-miR-6735-5p, hsa-miR-188-3p, hsa-miR-1909-3p, hsa-miR-1234-3p, hsa-miR-2113, hsa-miR-7843-5p, hsa-miR-6779-5p, hsa-miR-4534, hsa-miR-6875-5p, hsa-miR-4635, hsa-miR-892c-5p, hsa-miR-7106-5p, hsa-miR-204-5p, hsa-miR-548ah-5p,
hsa-miR-133b, hsa-miR-5582-3p, hsa-miR-30c-2-3p, hsa-miR-6720-5p, hsa-miR-4668-5p, hsa-miR-4756-5p, hsa-miR-6765-3p, hsa-miR-4313, hsa-miR-3120-3p, hsa-miR-103a-3p, hsa-miR-622, hsa-miR-196a-5p, hsa-miR-8485, hsa-miR-148b-5p, hsa-miR-520b-3p, hsa-miR-371a-5p, hsa-miR-371a-3p, hsa-miR-16-5p, hsa-miR-2115-5p, hsa-miR-216a-3p, hsa-miR-525-5p, hsa-miR-4294, hsa-miR-27b-5p, hsa-miR-6856-3p, hsa-miR-6806-3p,
hsa-miR-4772-5p, hsa-miR-6818-3p, hsa-miR-760, hsa-miR-5698, hsa-miR-183-3p, hsa-miR-130b-5p, hsa-miR-6879-5p, hsa-miR-432-5p, hsa-miR-6766-5p, hsa-miR-16-2-3p, hsa-miR-548c-3p, hsa-miR-148a-5p, hsa-miR-1296-5p, hsa-miR-6884-5p, hsa-miR-6831-5p, hsa-miR-122b-3p, hsa-miR-6865-3p, hsa-miR-522-3p, hsa-miR-6134, hsa-miR-5195-5p, hsa-miR-4651, hsa-miR-1180-5p, hsa-miR-6086, hsa-miR-4659b-3p, hsa-miR-30e-3p,
hsa-miR-6862-3p, hsa-miR-149-3p, hsa-miR-222-5p, hsa-miR-205-3p, hsa-miR-138-2-3p, hsa-miR-520g-3p, hsa-miR-6787-3p, hsa-miR-605-3p, hsa-miR-1256, hsa-miR-8057, hsa-miR-433-3p, hsa-miR-6752-3p, hsa-miR-4709-5p, hsa-miR-3940-3p, hsa-miR-6509-3p, hsa-miR-3714, hsa-miR-4458, hsa-miR-4673, hsa-miR-299-3p, hsa-miR-372-3p, hsa-miR-1268b, hsa-miR-210-5p, hsa-miR-4295, hsa-miR-629-3p, hsa-miR-4648,
hsa-miR-19a-3p, hsa-miR-335-3p, hsa-miR-181d-5p, hsa-miR-1302, hsa-miR-548a-3p, hsa-miR-6808-5p, hsa-miR-4645-5p, hsa-miR-7162-5p, hsa-miR-195-5p, hsa-miR-608, hsa-miR-4308, hsa-miR-335-5p, hsa-miR-5186, hsa-miR-5685, hsa-miR-3153, hsa-miR-372-5p, hsa-miR-10a-5p, hsa-miR-4685-3p, hsa-miR-6878-5p, hsa-miR-4452, hsa-miR-6892-5p, hsa-miR-544b, hsa-miR-4761-3p, hsa-miR-143-5p, hsa-miR-582-3p,
hsa-miR-4653-3p, hsa-miR-3622b-3p, hsa-miR-145-5p, hsa-miR-759, hsa-miR-548f-3p, hsa-miR-373-5p, hsa-miR-17-5p, hsa-miR-4763-3p, hsa-miR-6835-5p, hsa-miR-383-3p, hsa-miR-5584-3p, hsa-miR-6513-5p, hsa-miR-4796-3p, hsa-miR-4694-5p, hsa-miR-631, hsa-miR-7-5p, hsa-miR-1324, hsa-miR-6879-3p, hsa-miR-3162-3p, hsa-miR-4500, hsa-miR-6734-5p, hsa-miR-1257, hsa-miR-6832-3p, hsa-miR-125b-5p, hsa-miR-9500,
hsa-miR-363-3p, hsa-miR-6875-3p, hsa-miR-1976, hsa-miR-450a-1-3p, hsa-miR-340-5p, hsa-miR-6778-3p, hsa-miR-6793-3p, hsa-miR-210-3p, hsa-miR-100-5p, hsa-miR-633, hsa-miR-5188, hsa-miR-1184, hsa-miR-4433b-5p, hsa-miR-3942-3p, hsa-miR-3182, hsa-miR-1277-5p, hsa-let-7i-5p, hsa-miR-3912-5p, hsa-let-7b-5p, hsa-miR-1292-3p, hsa-miR-548j-3p, hsa-miR-1253, hsa-miR-513c-5p, hsa-miR-3609, hsa-miR-6770-5p,
hsa-miR-3126-5p, hsa-miR-552-5p, hsa-miR-6838-5p, hsa-miR-4524a-3p, hsa-miR-494-3p, hsa-miR-561-3p, hsa-miR-32-5p, hsa-miR-6871-3p, hsa-miR-122b-5p, hsa-miR-6821-3p, hsa-miR-195-3p, hsa-miR-320e, hsa-miR-3187-3p, hsa-miR-4778-3p, hsa-miR-3122, hsa-miR-1-3p, hsa-miR-130a-3p, hsa-miR-6748-3p, hsa-miR-665, hsa-miR-129-5p, hsa-miR-520d-3p, hsa-miR-7157-5p, hsa-miR-942-5p, hsa-miR-497-5p, hsa-miR-555,
hsa-miR-6088, hsa-miR-6081, hsa-miR-500b-3p, hsa-miR-6729-5p, hsa-miR-616-5p, hsa-miR-4701-3p, hsa-miR-150-3p, hsa-miR-6499-3p, hsa-miR-377-3p, hsa-miR-10b-5p, hsa-miR-7153-5p, hsa-miR-302a-3p, hsa-miR-3688-5p, hsa-miR-296-3p, hsa-miR-186-5p, hsa-miR-4284, hsa-miR-4776-3p, hsa-miR-624-3p, hsa-miR-324-3p, hsa-miR-6502-3p, hsa-miR-1247-3p, hsa-miR-4713-5p, hsa-miR-124-3p, hsa-miR-141-5p

microRNA set: autophagosome membrane (GO:0000421)
